cellular response to pyrimidine ribonucleotide
Homo sapiens, Gene Ontology annotations

Any process that results in a change in state or activity of a cell (in terms of movement, secretion, enzyme production, gene expression, etc.) as a result of a pyrimidine ribonucleotide stimulus.

Identifier: GO:1905835
Parent terms: is a cellular response to nitrogen compound; is a cellular response to oxygen-containing compound; is a response to pyrimidine ribonucleotide
Aspect: biological process
Evidence codes: IBA biological aspect of ancestor; IDA direct assay; ISS sequence or structural similarity

Genes annotated directly (1):
- P2RY6 (pyrimidinergic receptor P2Y6): involved in, IDA PMID:8670200; ISS (has input UDP; occurs in microglial cell); IBA
